dicarboxylic acid catabolic process
Homo sapiens, miEAA, miRPathDB GO Biological process mature

microRNAs (1):
- hsa-miR-885-5p
